# EDICT syndrome

Organism: Homo sapiens
Source: GenCC gene-disease validity submissions

Genes (1):
- MIR184 (microRNA 184): strong (autosomal dominant, Labcorp Genetics (formerly Invitae)) PMID:21996275 PMID:22131394; definitive (autosomal dominant, G2P) PMID:21996275 PMID:23833072; strong (autosomal dominant, PanelApp Australia) PMID:21996275 PMID:22131394; supportive (autosomal dominant, Orphanet) PMID:21996275

Identifier: MONDO:0013678
